mmu-let-7a-5p (part 1 of 3)
Mus musculus, DIANA-TarBase v9

Targets supported by HITS-CLIP (7907):
0610030E20Rik, 1110002E22Rik, 1110059E24Rik, 1110065P20Rik, 1600012H06Rik, 1600014C10Rik, 1700025G04Rik, 1700123O20Rik, 1810030O07Rik, 1810055G02Rik, 2010003K11Rik, 2310011J03Rik, 2310022A10Rik, 2310022B05Rik, 2410002F23Rik, 2410004B18Rik, 2510039O18Rik, 2610008E11Rik, 2610021A01Rik, 2610528J11Rik, 2700049A03Rik, 2810459M11Rik, 2900026A02Rik, 3425401B19Rik, 4833420G17Rik,
4833439L19Rik, 4921524J17Rik, 4930453N24Rik, 4930503L19Rik, 4930523C07Rik, 4930579G24Rik, 5730409E04Rik, 5730455P16Rik, 6030458C11Rik, 6430548M08Rik, 6430571L13Rik, 6820408C15Rik, 9430015G10Rik, 9530068E07Rik, 9930012K11Rik, 9930111J21Rik1, 9930111J21Rik2, A130010J15Rik, A1cf, A430033K04Rik, A530016L24Rik, A930004D18Rik, Aaas, Aacs, Aadac,
Aadat, Aagab, Aamp, Aar2, Aars1, Aasdh, Aasdhppt, Aass, Aatf, AB124611, Abat, Abca1, Abca2, Abca3, Abca5, Abca6, Abca7, Abcb10, Abcb11, Abcb1b, Abcb4, Abcb7, Abcb9, Abcc1, Abcc2,
Abcc3, Abcc5, Abcc6, Abcc8, Abcd1, Abcd3, Abcd4, Abce1, Abcf1, Abcf2, Abcf3, Abcg1, Abcg2, Abcg8, Abhd12, Abhd13, Abhd14a, Abhd15, Abhd17b, Abhd17c, Abhd18, Abhd2, Abhd5, Abi1, Abi3,
Abl1, Abl2, Ablim1, Ablim3, Abr, Abra, Abraxas1, Abraxas2, Abt1, Abtb1, Abtb2, AC115631.1, Acaa1b, Acaa2, Acacb, Acad10, Acad11, Acad12, Acad8, Acad9, Acadl, Acadm, Acads, Acadsb, Acadvl,
Acap1, Acap3, Acat1, Acat2, Acbd3, Acbd5, Ace, Acer2, Acer3, Acin1, Ackr3, Ackr4, Ackr5, Acly, Acnat1, Acnat2, Aco1, Acot1, Acot11, Acot12, Acot7, Acox2, Acp2, Acp5, Acp6,
Acsf3, Acsl1, Acsl3, Acsl4, Acsl5, Acsl6, Acsm1, Acss1, Acss2, Acss3, Actb, Actg2, Actl6a, Actn1, Actn2, Actn4, Actr1a, Actr1b, Actr2, Actr3, Actr3b, Actr6, Actr8, Acvr1c, Acvr2a,
Acvr2b, Acy1, Acy3, Adam10, Adam15, Adam17, Adam19, Adam1a, Adam22, Adam8, Adam9, Adamts1, Adamts15, Adamts6, Adamts7, Adamtsl3, Adamtsl4, Adap1, Adap2, Adar, Adarb1, Adck1, Adcy1, Adcy5, Adcy6,
Adcy7, Adcyap1r1, Add1, Add2, Add3, Adgra2, Adgra3, Adgre1, Adgre4, Adgre5, Adgrf5, Adgrg1, Adgrl1, Adgrl2, Adgrl4, Adh1, Adh4, Adhfe1, Adi1, Adipor1, Adipor2, Adk, Adnp, Adnp2, Ado,
Adora1, Adora2a, Adora2b, Adprhl1, Adprm, Adprs, Adra1b, Adra2a, Adrb1, Adrb2, Adrb3, Adsl, Adss1, Adss2, Adtrp, Aebp1, Aebp2, Afap1, Afap1l1, Aff1, Aff2, Aff3, Aff4, Afg2a, Afg3l1,
Afmid, Aftph, Aga, Agap1, Agap2, Agbl5, Aggf1, Agk, Agl, Agmat, Agmo, Ago1, Ago3, Ago4, Agpat1, Agpat2, Agpat3, Agpat4, Agpat5, Agps, Agrn, Agt, Agtpbp1, Agxt2, Ahctf1,
Ahcyl1, Ahcyl2, Ahdc1, Ahi1, Ahnak, Ahr, Ahsa1, Ahsg, AI182371, AI467606, AI593442, AI597479, AI837181, AI987944, Aifm1, Aimp2, Ajm1, Ajuba, Ak1, Ak2, Ak3, Ak4, Akap1, Akap11, Akap12,
Akap13, Akap6, Akap7, Akap8, Akirin2, Akna, Akr1b10, Akr1b8, Akr1c14, Akr1c18, Akr1c20, Akr1c6, Akr1d1, Akr7a5, Akt1, Akt1s1, Akt2, Akt3, Alad, Alas1, Alas2, Alb, Alcam, Aldh16a1, Aldh18a1,
Aldh1a1, Aldh1a7, Aldh1b1, Aldh1l1, Aldh2, Aldh3a2, Aldh4a1, Aldh5a1, Aldh8a1, Aldh9a1, Aldoa, Aldoart1, Aldoart2, Aldoc, Alg1, Alg10, Alg11, Alg14, Alg3, Alg8, Alkbh4, Alkbh5, Alkbh6, Alkbh7, Alkbh8,
Alms1, Alox5ap, Alpk1, Alpk2, Alpk3, Als2, Als2cl, Alyref, Ambp, Ambra1, Amdhd1, Amer1, Amfr, Amn1, Amot, Amotl1, Amotl2, Ampd2, Amt, Amz2, Anapc11, Anapc15-ps, Anapc4, Anapc5, Anapc7,
Angel2, Angptl2, Angptl3, Angptl4, Angptl6, Ank, Ank2, Ank3, Ankfy1, Ankib1, Ankle2, Ankmy2, Ankra2, Ankrd10, Ankrd11, Ankrd12, Ankrd13a, Ankrd13b, Ankrd13c, Ankrd27, Ankrd37, Ankrd40, Ankrd44, Ankrd46, Ankrd49,
Ankrd50, Ankrd52, Anks1, Anks1b, Ankzf1, Anln, Ano10, Ano6, Ano8, Anp32a, Anpep, Antkmt, Anxa11, Anxa2, Anxa3, Anxa4, Anxa5, Anxa6, Anxa7, Aoc3, Aox1, Aox3, Ap1ar, Ap1b1, Ap1g1,
Ap1m1, Ap1s1, Ap1s2, Ap2a1, Ap2a2, Ap2b1, Ap2s1, Ap3b1, Ap3d1, Ap3m1, Ap4b1, Ap4e1, Ap5b1, Ap5m1, Apaf1, Apba1, Apba3, Apbb2, Apbb3, Apc, Apc2, Apcdd1, Apeh, Apex1, Apex2,
Aph1c, Api5, Apip, Apln, Aplp2, Apoa2, Apoa5, Apob, Apobr, Apoc1, Apoc2l, Apoc3, Apoe, Apof, Apol7a, Apom, Apool, App, Appbp2, Appl1, Appl2, Aprt, Aptx, Aqp1, Aqp11,
Aqp4, Aqp9, Aqr, Ar, Araf, Arap1, Arap2, Arap3, Arb2a, Arc, Arcn1, Arel1, Arf2, Arf3, Arf5, Arf6, Arfgap1, Arfgef1, Arfgef2, Arfgef3, Arfip2, Arg1, Arglu1, Arhgap1, Arhgap10,
Arhgap12, Arhgap15, Arhgap17, Arhgap18, Arhgap19, Arhgap20, Arhgap21, Arhgap22, Arhgap23, Arhgap24, Arhgap26, Arhgap29, Arhgap30, Arhgap31, Arhgap32, Arhgap35, Arhgap39, Arhgap4, Arhgap42, Arhgap45, Arhgap5, Arhgap9, Arhgdia, Arhgdib, Arhgef1,
Arhgef10, Arhgef10l, Arhgef11, Arhgef12, Arhgef15, Arhgef17, Arhgef19, Arhgef2, Arhgef26, Arhgef3, Arhgef39, Arhgef5, Arhgef6, Arhgef7, Arhgef9, Arid1a, Arid1b, Arid2, Arid3a, Arid3b, Arid4a, Arid4b, Arid5b, Arih1, Arih2,
Ark2c, Ark2n, Arl10, Arl13b, Arl14ep, Arl2, Arl2bp, Arl3, Arl4a, Arl4c, Arl4d, Arl5a, Arl5b, Arl6ip5, Arl6ip6, Arl8b, Arln, Armc8, Armcx2, Armcx4, Armcx5, Armh3, Arnt, Arpc1a, Arpc1b,
Arpc3, Arpc4, Arpc5, Arpc5l, Arpin, Arpp19, Arpp21, Arrb1, Arrdc1, Arrdc2, Arrdc4, Arsa, Arsb, Arsg, Art1, Art3, Art4, Arvcf, As3mt, Asah1, Asap1, Asb11, Asb15, Asb2, Asb7,
Asb8, Ascc2, Ascc3, Asf1a, Asf1b, Asgr2, Ash1l, Asic1, Asl, Asnsd1, Aspg, Asph, Aspm, Aste1, Astn2, Asxl1, Asxl2, Atad1, Atad2, Atad2b, Atad3a, Atad5, Atcay, Ate1, Atf1,
Atf2, Atf3, Atf6, Atf7, Atf7ip, Atg10, Atg12, Atg13, Atg14, Atg2a, Atg2b, Atg4c, Atg7, Atg9a, Atic, Atl1, Atl2, Atl3, Atmin, Atn1, Atosb, Atp10a, Atp11a, Atp11b, Atp11c,
Atp13a1, Atp13a2, Atp13a3, Atp1a1, Atp1a2, Atp1a3, Atp1b1, Atp1b2, Atp1b3, Atp2b1, Atp2b2, Atp2b3, Atp2b4, Atp2c1, Atp5f1a, Atp5f1b, Atp5f1d, Atp5f1e, Atp5mc3, Atp5mf, Atp5pb, Atp6ap1, Atp6v0a1, Atp6v0a2, Atp6v0b,
Atp6v0d1, Atp6v1a, Atp6v1b2, Atp6v1c1, Atp6v1d, Atp6v1e1, Atp6v1f, Atp6v1h, Atp7a, Atp7b, Atp8a1, Atp8a2, Atp8b1, Atp8b4, Atraid, Atrn, Atxn1, Atxn10, Atxn1l, Atxn2, Atxn7, Atxn7l1, Atxn7l2, Atxn7l3, AU021092,
AU040320, Auh, Aup1, Aurkaip1, Aurkb, Avl9, Axl, Azgp1, Azi2, Azin1, B230219D22Rik, B230307C23Rik, B2m, B3galnt1, B3galnt2, B3galt1, B3galt2, B3galt4, B3gat3, B4galnt1, B4galt3, B4galt5, B4galt6, B4galt7, B4gat1,
B9d1, B9d2, Babam2, Bacc1, Bace1, Bace2, Bach1, Bach2, Bag1, Bag3, Bag4, Bag6, Bahcc1, Bahd1, Baiap2, Baiap2l1, Bak1, Bambi, Bap1, Bard1, Basp1, Baz1a, Baz1b, Baz2b, Bbc3,
Bbip1, Bbox1, Bbs10, Bbs12, Bbs5, Bbs9, Bbx, BC004004, BC005537, BC034090, Bcap29, Bcar1, Bcar3, Bcas2, Bcat1, Bcat2, Bcdin3d, Bche, Bckdha, Bckdhb, Bckdk, Bcl10, Bcl11b, Bcl2, Bcl2a1c,
Bcl2a1d, Bcl2l11, Bcl2l13, Bcl2l2, Bcl3, Bcl6, Bcl7a, Bcl7b, Bcl7c, Bcl9, Bcl9l, Bclaf1, Bclaf3, Bcor, Bcorl1, Bdh1, Becn1, Bend3, Best3, Bfar, Bgn, Bhlhb9, Bhlhe40, Bhlhe41, Bhmt1b,
Bicc1, Bicd2, Bicra, Bicral, Birc3, Birc5, Bkgd, Blcap, Blm, Blmh, Bloc1s1, Bloc1s6, Bltp1, Bltp3a, Bltp3b, Blvrb, Blzf1, Bmal1, Bmi1, Bmp2k, Bmp4, Bmpr1a, Bmpr2, Bms1, Bmyc,
Bnip2, Bnip3, Bnip3l, Bod1l, Bola1, Bora, Borcs5, Borcs7, Bphl, Bpnt2, Braf, Brca1, Brca2, Brcc3, Brd1, Brd10, Brd2, Brd3, Brd4, Brd7, Brd8, Brf1, Bri3, Bri3bp, Brinp1,
Brip1, Brix1, Brms1l, Brpf1, Brwd1, Bsdc1, Bsg, Bsn, Bst2, Btbd10, Btbd19, Btbd3, Btbd7, Btbd8, Btbd9, Btd, Btf3l4, Btf3l4b, Btg1, Btla, Btrc, Bub1, Bub1b, Bub3, Bud13,
Bud23, Bud31, Bzw2, C030006K11Rik, C1galt1, C1galt1c1, C1qa, C1qb, C1qtnf1, C1qtnf9, C1s1, C2cd2, C2cd2l, C2cd3, C2cd5, C3, C3ar1, C4b, C4bp, C5ar1, C6, C9, C9orf72, Ca13, Ca2,
Ca5a, Cab39, Cab39l, Cabcoco1, Cabin1, Cables2, Cacfd1, Cacna1a, Cacna1c, Cacna1d, Cacna1e, Cacna2d1, Cacna2d3, Cacnb2, Cacng4, Cacng7, Cactin, Cacybp, Cad, Cadm1, Cadm2, Cadm3, Calcoco1, Calcrl, Cald1,
Calhm5, Calm1, Calm2, Calm3, Calr, Calr3, Calu, Caly, Camk1d, Camk2a, Camk2d, Camk2n1, Camkk2, Caml, Camsap1, Camsap2, Camta1, Camta2, Cand2, Cant1, Canx, Cap1, Cap2, Capg, Capn1,
Capn2, Capn3, Capn5, Capn7, Capns1, Caprin1, Caprin2, Capza1, Capza2, Capzb, Card11, Card6, Carf, Carm1, Carmil2, Casc3, Casd1, Cask, Casp1, Casp2, Casp3, Casp4, Casp6, Casp7, Casp8,
Casp8ap2, Casq2, Castor1, Casz1, Cat, Cav1, Cavin1, Cavin2, Cavin4, Cbfa2t2, Cbfa2t3, Cbfb, Cbl, Cblb, Cbll1, Cbln1, Cbr1, Cbs, Cbx2, Cbx4, Cbx5, Cbx6, Cc2d1b, Ccar1, Ccar2,
Ccdc117, Ccdc126, Ccdc137, Ccdc14, Ccdc141, Ccdc18, Ccdc186, Ccdc25, Ccdc28a, Ccdc28b, Ccdc47, Ccdc50, Ccdc6, Ccdc69, Ccdc71, Ccdc80, Ccdc82, Ccdc88b, Ccdc88c, Ccdc9, Ccdc90b, Ccdc93, Ccdc97, Cchcr1, Ccl1,
Ccl2, Ccl9, Ccm2, Ccn1, Ccn2, Ccnb2, Ccnd1, Ccnd2, Ccnd3, Ccndbp1, Ccne1, Ccne2, Ccnf, Ccng2, Ccnh, Ccni, Ccnj, Ccnl1, Ccnl2, Ccnt1, Ccnt2, Ccny, Ccr2, Ccr4, Ccr5,
Ccr7, Ccr8, Ccrl2, Ccser2, Cct4, Cct5, Cct6a, Cct7, Cct8, Ccz1, Cd151, Cd163, Cd164, Cd180, Cd1d1, Cd2, Cd200, Cd200r1, Cd226, Cd247, Cd24a, Cd27, Cd274, Cd28, Cd2ap,
Cd300lb, Cd300lg, Cd34, Cd36, Cd37, Cd38, Cd3d, Cd3e, Cd4, Cd40lg, Cd44, Cd47, Cd48, Cd5, Cd52, Cd53, Cd5l, Cd80, Cd81, Cd82, Cd83, Cd84, Cd9, Cd93, Cd99l2,
Cdan1, Cdc123, Cdc14a, Cdc14b, Cdc20, Cdc23, Cdc25b, Cdc27, Cdc37l1, Cdc40, Cdc42, Cdc42bpa, Cdc42ep1, Cdc42ep4, Cdc42ep5, Cdc42se1, Cdc42se2, Cdc45, Cdc50a, Cdc5l, Cdc6, Cdc73, Cdca2, Cdca3, Cdca4,
Cdca5, Cdca7l, Cdca8, Cdh13, Cdh2, Cdh5, Cdh8, Cdhr5, Cdin1, Cdip1, Cdipt, Cdk11b, Cdk12, Cdk14, Cdk16, Cdk17, Cdk18, Cdk19, Cdk2, Cdk2ap2, Cdk4, Cdk5r1, Cdk5r2, Cdk5rap1, Cdk6,
Cdk9, Cdkl5, Cdkn1a, Cdkn2c, Cdnf, Cdo1, Cds2, Cdsn, Cdv3, Cdyl, Cebpd, Cebpg, Cebpz, Celf1, Celf2, Celsr1, Celsr3, Cemip2, Cenatac, Cend1, Cenpb, Cenpe, Cenpf, Cenpo, Cenpq,
Cenpw, Cenpx, Cep104, Cep120, Cep135, Cep162, Cep164, Cep170, Cep170b, Cep192, Cep250, Cep295, Cep350, Cep43, Cep44, Cep55, Cep57, Cep68, Cep70, Cep85, Cep85l, Cep97, Cept1, Cerk, Cers2,
Cers4, Cers5, Cers6, Cert1, Ces1c, Ces1d, Ces1e, Ces1f, Ces1g, Ces2a, Ces3a, Ces3b, Cfap20, Cfap300, Cfap36, Cfap418, Cfap68, Cfap97, Cfh, Cfhr1, Cfhr2, Cfhr4, Cfi, Cfl1, Cfl2,
Cflar, Cgas, Cggbp1, Cgnl1, Champ1, Chchd1, Chchd2, Chchd2l2, Chd2, Chd3, Chd4, Chd6, Chd7, Chd8, Chd9, Chdh, Chek2, Cherp, Chfr, Chgb, Chic2, Chid1, Chka, Chkb, Chl1,
Chm, Chml, Chmp1b, Chmp1b2, Chmp2b, Chmp4b, Chmp7, Chordc1, Chp1, Chpf, Chpt1, Chrac1, Chrm2, Chrm3, Chrm4, Chrnb2, Chst1, Chst12, Chst13, Chst14, Chst15, Chsy1, Chtf18, Chtf8, Chuk,
Ciapin1, Ciart, Cibar1, Cideb, Cinp, Cip2a, Cipc, Cisd2, Cish, Cit, Cited2, Ciz1, Ckap4, Ckap5, Ckm, Cks1brt, Cks2, Clasp1, Clasp2, Clcc1, Clcf1, Clcn1, Clcn3, Clcn4, Clcn5,
Clcn6, Clcn7, Cldn1, Cldn10, Cldn12, Cldn2, Cldnd1, Clec16a, Clec1b, Clec2d, Clec4a1, Clec4f, Clic1, Clic5, Clip1, Clip3, Clk1, Clk2, Clk3, Clk4, Clmn, Clmp, Cln3, Cln6, Cln8,
Clns1a, Clp1, Clpb, Clpp, Clptm1, Clptm1l, Clpx, Clspn, Clstn1, Clta, Cltb, Cltc, Clu, Cluh, Cmah, Cmas, Cmbl, Cmc1, Cmip, Cmpk1, Cmtm4, Cmtm6, Cmtm7, Cmtr1, Cmtr2,
Cmya5, Cndp2, Cnih1, Cnih4, Cnksr2, Cnksr3, Cnn2, Cnnm2, Cnnm3, Cnnm4, Cnot1, Cnot10, Cnot11, Cnot4, Cnot6, Cnot6l, Cnot7, Cnot9, Cnp, Cnpy2, Cnrip1, Cnst, Cntf, Cntn1, Cntn2,
Cntnap1, Cntnap4, Coa5, Coa7, Coasy, Cobll1, Cog1, Cog2, Cog3, Cog4, Cog5, Cog6, Cog7, Coil, Col15a1, Col18a1, Col1a2, Col27a1, Col3a1, Col4a1, Col4a2, Col5a1, Col6a3, Colec10, Colgalt1,
Colq, Commd10, Commd2, Commd7, Commd8, Comt, Copa, Copb1, Copb2, Cope, Copg1, Copg2, Cops2, Cops3, Cops4, Cops5, Cops6, Cops7a, Cops8, Copz2, Coq10b, Coq2, Coq3, Coq4, Coq5,
Coq6, Coq8a, Coq8b, Corin, Coro1a, Coro1b, Coro1c, Coro2b, Coro6, Cotl1, Cox10, Cox11, Cox14, Cox15, Cox16, Cox20, Cox4i1, Cox5b-ps, Cox6a1, Cox6b1, Cox7a1, Cox7a2l, Cox7b, Cp, Cpa4,
Cpap, Cpb2, Cpd, Cpe, Cpeb1, Cpeb3, Cpeb4, Cplane1, Cpm, Cpn1, Cpn2, Cpne2, Cpne3, Cpox, Cpped1, Cps1, Cpsf1, Cpsf2, Cpsf3, Cpsf6, Cpsf7, Cpt1a, Cpt1b, Cpt2, Cptp,
Cr1l, Cradd, Cramp1, Crat, Crb3, Creb1, Creb3, Creb3l2, Creb3l3, Creb5, Crebl2, Crebrf, Creg1, Creld1, Creld2, Crem, Crhr2, Crim1, Crip1, Crip2, Crkl, Crlf3, Crls1, Crmp1, Crnkl1,
Crot, Crp, Crtam, Crtap, Crtc2, Cry1, Crybg1, Crybg3, Cryz, Cryzl1, Cryzl2, Cs, Csad, Csdc2, Csde1, Cse1l, Csf1, Csf1r, Csf2rb, Csf2rb2, Csk, Csl, Csnk1a1, Csnk1d, Csnk1g1,
Csnk1g2, Csnk1g3, Csnk2a1, Csnk2a2, Csnk2b, Cspp1, Csrnp2, Csrp1, Cstf1, Cstf2, Ctbp2, Ctbs, Ctcf, Ctdnep1, Ctdp1, Ctdsp2, Ctdspl2, Cth, Ctla4, Ctnna1, Ctnna3, Ctnnb1, Ctnnd1, Ctnnd2, Ctns,
Ctps1, Ctps2, Ctsb, Ctsc, Ctsd, Ctsf, Ctsl, Ctss, Ctsz, Cttnbp2, Cuedc1, Cul1, Cul2, Cul3, Cul4a, Cul5, Cul7, Cul9, Cutal, Cux1, Cwc22, Cwf19l1, Cwf19l2, Cx3cl1, Cx3cr1,
Cxadr, Cxcl12, Cxcr4, Cxcr6, Cxxc5, Cyb561d1, Cyb5b, Cyb5r1, Cyb5r3, Cyb5r4, Cyb5rl, Cybc1, Cyfip1, Cyfip2, Cyld, Cyp11a1, Cyp1a2, Cyp26a1, Cyp27a1, Cyp2a5, Cyp2c29, Cyp2c37, Cyp2c50, Cyp2c70, Cyp2d10,
Cyp2e1, Cyp2f2, Cyp2j5, Cyp2r1, Cyp2s1, Cyp3a11, Cyp3a13, Cyp3a25, Cyp4a10, Cyp4a14, Cyp4a32, Cyp4b1, Cyp4f13, Cyp4v3, Cyp51, Cyp7a1, Cyria, Cyrib, Cystm1, Cyth1, Cyth2, Cyth3, Cyth4, Cytip, Cytl1,
D030056L22Rik, D16Ertd472e, D430041D05Rik, D5Ertd579e, D630039A03Rik, D630045J12Rik, Daam1, Dab1, Dab2, Dab2ip, Dact3, Dad1, Dag1, Dalrd3, Dap, Dap3, Dapk1, Dapk2, Dapk3, Dars1, Daxx, Dazap2, Dbf4, Dbn1, Dbp,
Dbt, Dcaf1, Dcaf10, Dcaf11, Dcaf13, Dcaf15, Dcaf17, Dcaf4, Dcaf5, Dcaf6, Dcaf7, Dcaf8, Dcakd, Dcbld1, Dcc, Dck, Dclk1, Dclre1b, Dclre1c, Dcn, Dcp1a, Dcp2, Dcph1, Dcps, Dctn1,
Dctn2, Dctn4, Dctn5, Dctn6, Dctpp1, Dcun1d2, Dcun1d3, Dcun1d4, Dcxr, Dda1, Ddah1, Ddc, Ddhd1, Ddhd2, Ddi2, Ddit3, Ddit4, Ddn, Ddost, Ddr1, Ddr2, Ddx10, Ddx17, Ddx18, Ddx19a,
Ddx19b, Ddx20, Ddx23, Ddx24, Ddx28, Ddx31, Ddx39a, Ddx39b, Ddx3x, Ddx3y, Ddx42, Ddx47, Ddx54, Ddx56, Ddx59, Ddx6, Decr1, Decr2, Dedd, Degs1, Dek, Dele1, Dennd10, Dennd11, Dennd1a,
Dennd1c, Dennd2c, Dennd2d, Dennd3, Dennd4a, Dennd4b, Dennd4c, Dennd5a, Dennd5b, Dennd6a, Dennd6b, Depdc5, Depp1, Deptor, Dera, Derl1, Derl2, Derpc, Des, Desi2, Dffa, Dgat2, Dgcr2, Dgcr8, Dgka,
Dgkd, Dgke, Dgkh, Dgkq, Dgkz, Dglucy, Dguok, Dhcr7, Dhdds, Dhdh, Dhfr, Dhrs1, Dhrs13, Dhrs3, Dhrs4, Dhrs7, Dhrs7l, Dhrs9, Dhtkd1, Dhx15, Dhx16, Dhx30, Dhx32, Dhx33, Dhx34,
Dhx35, Dhx36, Dhx38, Dhx40, Dhx57, Dhx58, Dhx8, Dhx9, Diablo, Diaph1, Diaph2, Diaph3, Dicer1, Dido1, Dio1, Dio2, Dip2a, Dip2b, Dip2c, Dipk1a, Dipk2a, Dis3l, Dis3l2, Disp1, Dlat,
Dlc1, Dld, Dlg2, Dlgap1, Dlgap4, Dlgap5, Dlst, Dmac2l, Dmap1, Dmd, Dmgdh, Dmpk, Dmtf1, Dmwd, Dmxl2, Dnaaf5, Dnaaf9, Dnah8, Dnai1, Dnaja1, Dnaja2, Dnaja4, Dnajb1, Dnajb11, Dnajb12,
Dnajb14, Dnajb2, Dnajb4, Dnajb9, Dnajc1, Dnajc10, Dnajc11, Dnajc13, Dnajc14, Dnajc16, Dnajc18, Dnajc2, Dnajc22, Dnajc27, Dnajc28, Dnajc30, Dnajc5, Dnajc7, Dnajc9, Dnm1l, Dnm2, Dnmbp, Dnmt1, Dnmt3a, Dnpep,
Dntt, Dnttip2, Dock1, Dock10, Dock11, Dock2, Dock3, Dock4, Dock5, Dock6, Dock8, Dock9, Dok2, Dok4, Dolk, Dolpp1, Donson, Dop1a, Dop1b, Dpagt1, Dpf2, Dph1, Dph3, Dph6, Dpm1,
Dpm2, Dpp10, Dpp3, Dpp4, Dpp8, Dpp9, Dpy19l1, Dpy19l3, Dpy19l4, Dpyd, Dpys, Dpysl3, Dpysl4, Dpysl5, Dr1, Dram2, Drc4, Drg1, Drosha, Dse, Dsel, Dsg2, Dsn1, Dsp, Dst,
Dstyk, Dtd2, Dtl, Dtna, Dtx2, Dtx3, Dtx3l, Dtx4, Dus1l, Dusp1, Dusp10, Dusp11, Dusp16, Dusp18, Dusp22, Dusp3, Dusp4, Dusp5, Dusp6, Dusp7, Dusp8, Dvl3, Dym, Dync1h1, Dync1i2,
Dync1li1, Dync1li2, Dynll1, Dynll2, Dynlrb1, Dynlt1a, Dynlt3, Dyrk1a, Dyrk1b, Dysf, Dzip3, E130308A19Rik, E2f2, E2f5, E2f6, E2f7, Eaf1, Eapp, Ebag9, Ecd, Ece1, Ech1, Echdc1, Echdc3, Echs1,
Eci2, Ecm1, Ecm2, Ecpas, Ect2, Edc3, Edem1, Edem2, Edem3, Edf1, Edn1, Ednra, Edrf1, Eea1, Eed, Eef1a1, Eef1a2, Eef1akmt2, Eef1e1, Eef2k, Eeig2, Eepd1, Efcab14, Efhd2, Efl1,
Efna1, Efna5, Efnb1, Efr3a, Efr3b, Eftud2, Egfl7, Egfr, Egln1, Egln2, Egln3, Egr2, Ehbp1, Ehbp1l1, Ehd2, Ehd3, Ehd4, Ehhadh, Ehmt1, Ehmt2, Ei24, Eid1, Eif1, Eif1a, Eif1ad,
Eif1ax, Eif1b, Eif2a, Eif2ak1, Eif2ak3, Eif2ak4, Eif2b1, Eif2b2, Eif2b3, Eif2b4, Eif2b5, Eif2s2, Eif2s3x, Eif2s3y, Eif3a, Eif3b, Eif3d, Eif3e, Eif3f, Eif3g, Eif3i, Eif3k, Eif3l, Eif3m, Eif4a1,
Eif4a2, Eif4a3, Eif4e, Eif4e2, Eif4e3, Eif4ebp1, Eif4ebp2, Eif4enif1, Eif4g1, Eif4g2, Eif4g3, Eif5, Eif5a, Eif5b, Eif6, Eipr1, Elac1, Elavl1, Elf1, Elf2, Elf4, Elk3, Elk4, Ell2, Elmo1,
Elmo2, Elmod2, Eln, Eloa, Eloc, Elovl1, Elovl2, Elovl3, Elovl5, Elp1, Elp2, Elp4, Emc1, Emc2, Emc4, Emc6, Emc9, Emd, Eme1, Eme2, Eml2, Eml3, Eml4, Eml5, Eml6,
Emp1, Emp2, Emsy, Enah, Enc1, Endod1, Endou, Eng, Eno3, Enox2, Enpp1, Enpp2, Enpp3, Enpp5, Ensa, Entpd5, Entpd7, Entpd8, Entr1, Entrep1, Entrep3, Eny2, Eogt, Eomes, Ep400,
Epas1, Epb41, Epb41l1, Epb41l2, Epb41l4b, Epb41l5, Epc1, Epc2, Epcam, Epcip, Epdr1, Epg5, Epha2, Epha4, Epha6, Epha7, Ephb1, Ephb2, Ephx1, Ephx2, Epm2a, Epm2aip1, Epn1, Epor, Eppk1,
Eprs1, Eps15, Eps15l1, Eral1, Erap1, Erbb2, Erbb3, Erbb4, Erbin, Erc1, Ercc1, Ercc3, Ercc6, Ercc6l, Ercc8, Erf, Erg, Erg28, Ergic1, Ergic2, Eri1, Eri3, Erlec1, Erlin1, Erlin2,
Ermp1, Ern1, Erp29, Erp44, Errfi1, Esam, Esco1, Esco2, Esd, Esf1, Espl1, Esrp2, Esrra, Esrrb, Esyt1, Esyt2, Etaa1, Etf1, Etfa, Etfb, Etfbkmt, Etfbl, Etfdh, Etfrf1, Ethe1,
Etl4, Etnk1, Etnk2, Etnppl, Ets1, Ets2, Etv3, Etv5, Etv6, Eva1a, Evi2, Evi2a, Evi5, Evl, Exd2, Exoc1, Exoc2, Exoc3l, Exoc4, Exoc6, Exoc6b, Exoc8, Exog, Exosc10, Exosc2,
Exosc8, Exph5, Ext2, Extl2, Extl3, Eya1, Eya2, Eya3, Ezh1, Ezh2, Ezr, F10, F11, F11r, F12, F13b, F2, F2r, F2rl1, F5, F8, F9, Faah, Fabp1, Fads1,
Fads2, Fads3, Fads6, Faf1, Faf2, Fah, Fam111a, Fam114a2, Fam117b, Fam120b, Fam120c, Fam124a, Fam133b, Fam135a, Fam135b, Fam149a, Fam161a, Fam162a, Fam168a, Fam168b, Fam169b, Fam171a1, Fam171b, Fam174a, Fam174b,
Fam177a, Fam193a, Fam199x, Fam204a, Fam20a, Fam20b, Fam216a, Fam221a, Fam222a, Fam222b, Fam234a, Fam241a, Fam3c, Fam43a, Fam53b, Fam53c, Fam76a, Fam76b, Fam78a, Fam81a, Fam89b, Fam8a1, Fam91a1, Fam98a, Fanca,
Fancb, Fancd2, Fance, Fancf, Fancl, Fancm, Far1, Far2, Farp1, Farp2, Fars2, Farsb, Fas, Fasl, Fasn, Fastk, Fastkd2, Fastkd3, Fastkd5, Fat1, Fat2, Fat3, Fat4, Fbf1, Fblim1,
Fbn1, Fbp1, Fbrs, Fbxl12, Fbxl14, Fbxl16, Fbxl18, Fbxl2, Fbxl20, Fbxl3, Fbxl4, Fbxl5, Fbxl9, Fbxo11, Fbxo21, Fbxo22, Fbxo25, Fbxo28, Fbxo3, Fbxo30, Fbxo31, Fbxo32, Fbxo33, Fbxo38, Fbxo4,
Fbxo40, Fbxo42, Fbxo46, Fbxo6, Fbxo7, Fbxo8, Fbxw11, Fbxw17, Fbxw2, Fbxw4, Fbxw7, Fbxw8, Fcer2a, Fcf1, Fcgr1, Fcgr3, Fcgrt, Fcho2, Fchsd1, Fchsd2, Fcna, Fcsk, Fech, Fem1a, Fem1b,
Fem1c, Fermt2, Fermt3, Ferry3, Fetub, Fez2, Fezf2, Fga, Fgb, Fgd2, Fgd4, Fgd6, Fgf1, Fgf13, Fgf2, Fgfbp1, Fgfr1, Fgfr1op2, Fgfr3, Fgfr4, Fgfrl1, Fgg, Fggy, Fgl2, Fh1,
Fhip1a, Fhip2a, Fhip2b, Fhl1, Fhl3, Fhod1, Fhod3, Fibp, Ficd, Fign, Fignl1, Fignl2, Fip1l1, Firrm, Fitm1, Fitm2, Fkbp15, Fkbp1a, Fkbp1b, Fkbp3, Fkbp4, Fkbp5, Fkbp9, Fktn, Flad1,
Flcn, Fli1, Flii, Flnb, Flnc, Flot2, Flrt2, Flrt3, Flt1, Flt4, Flvcr1, Flywch1, Fmn1, Fmnl1, Fmnl3, Fmo1, Fmo2, Fmo4, Fmo5, Fmr1, Fn1, Fnbp1, Fnbp1l, Fnbp4, Fndc1,
Fndc3a, Fndc3b, Fndc4, Fndc5, Fnip2, Fnta, Fntb, Focad, Folr2, Fos, Fosl1, Fosl2, Foxa1, Foxa2, Foxa3, Foxj2, Foxj3, Foxk2, Foxm1, Foxn2, Foxn3, Foxo1, Foxo3, Foxo4, Foxp1,
Foxp2, Foxq1, Fpgs, Fpgt, Fra10ac1, Fras1, Frem2, Frg1, Frmd4a, Frmd4b, Frmd5, Frmd6, Frmd8, Frrs1, Frrs1l, Frs2, Fry, Fryl, Fsbp, Fsd1l, Fsd2, Ftcd, Fth1, Fto, Ftsj1,
Fubp1, Fubp3, Fuca1, Fuca2, Fundc1, Fundc2, Furin, Fus, Fut4, Fut9, Fuz, Fxr1, Fxr2, Fxyd5, Fyb1, Fyco1, Fyn, Fyttd1, Fzd2, Fzd3, Fzd5, Fzd6, Fzd7, Fzd8, Fzr1,
G2e3, G3bp1, G3bp2, G6pc1, G6pdx, Gaa, Gab2, Gab3, Gabarap, Gabarapl1, Gabbr1, Gabbr2, Gabpb1, Gabpb2, Gabra1, Gabra6, Gabrb1, Gabrb3, Gabrg2, Gabrr2, Gadd45a, Gak, Galc, Gale, Galk1,
Galk2, Galm, Galnt1, Galnt11, Galnt12, Galnt17, Galnt2, Galnt3, Galnt7, Galt, Gan, Ganab, Gapvd1, Garem1, Garre1, Gart, Gas1, Gas2l3, Gas6, Gas7, Gask1a, Gata1, Gata2, Gata3, Gata4,
Gata6, Gatad2a, Gatad2b, Gatb, Gatc, Gatd1, Gba1, Gba2, Gbe1, Gbf1, Gbp2, Gbp2b, Gbp3, Gbp4, Gbp5, Gbp7, Gc, Gcc2, Gcdh, Gchfr, Gckr, Gclm, Gcn1, Gcnt1, Gda,
Gdap2, Gde1, Gdf11, Gdi1, Gdpd5, Gdpgp1, Gemin7, Gen1, Get1, Get3, Gfap, Gfer, Gfi1, Gfm1, Gfm2, Gfod1, Gfpt1, Gfra1, Gfra4, Gfus, Gga3, Ggact, Ggcx, Ggnbp2, Ggps1,
Ggt7, Ggta1, Ghdc, Ghitm, Ghr, Gigyf2, Gimap3, Gimap4, Gimap6, Gimap7, Gimap8, Gimap9, Ginm1, Gins1, Git1, Git2, Gja1, Gja4, Gjb1, Gk, Gla, Glb1, Glcci1, Glce, Gldc,
Gle1, Glg1, Glipr1, Glis2, Glmn, Glmp, Glo1, Glod4, Glrb, Glrx, Glrx3, Glrx5, Gls, Gls2, Glt8d1, Gltp, Gltpd2, Glud1, Glul, Glyat, Glyctk, Glyr1, Gm10521, Gm20422, Gm20441,
Gm20517, Gm20518, Gm20532, Gm20547, Gm20604, Gm20683, Gm20696, Gm20716, Gm21969, Gm21970, Gm21981, Gm21988, Gm21992, Gm27029, Gm28035, Gm28042, Gm28043, Gm28635, Gm2a, Gm35315, Gm3636, Gm38431, Gm42715, Gm42957, Gm43064,
Gm44502, Gm45062, Gm45713, Gm45808, Gm45837, Gm49320, Gm49322, Gm49339, Gm49368, Gm49380, Gm49387, Gm49510, Gm49776, Gm56450, Gm57857, Gm8369, Gmeb2, Gmfb, Gmnn, Gmppa, Gmppb, Gmpr, Gmps, Gna11, Gna12,
Gna13, Gnai2, Gnai3, Gnal, Gnaq, Gnb1, Gnb1l, Gnb2, Gne, Gng12, Gng2, Gng5c, Gnl1, Gnl3, Gnl3l, Gnmt, Gnpat, Gnpda1, Gnpda2, Gnptab, Gns, Golga2, Golga3, Golga4, Golga5,
Golga7, Golgb1, Golim4, Golm1, Golm2, Golph3, Golph3l, Golt1b, Gon4l, Gopc, Gorab, Gorasp1, Gorasp2, Gosr1, Got1, Got2, Gpalpp1, Gpam, Gpat2, Gpat3, Gpat4, Gpatch2l, Gpatch3, Gpatch8, Gpc1,
Gpcpd1, Gpd1l, Gpd2, Gphn, Gpi1, Gpihbp1, Gpkow, Gpld1, Gpm6a, Gpm6b, Gpn1, Gpn2, Gpnmb, Gpr107, Gpr108, Gpr132, Gpr137, Gpr137b, Gpr146, Gpr157, Gpr158, Gpr171, Gpr174, Gpr18, Gpr183,
Gpr22, Gpr26, Gpr27, Gpr34, Gpr37l1, Gpr63, Gpr68, Gpr85, Gprasp1, Gprc5b, Gprc5c, Gprin3, Gps2, Gpsm2, Gpt, Gpt2, Gpx3, Gramd1a, Gramd1b, Gramd2b, Gramd4, Grap2, Grb10, Grb14, Grb2,
Grb7, Greb1l, Grem2, Grhpr, Gria1, Gria2, Grik2, Grin2a, Grin2b, Grina, Gripap1, Grk2, Grk3, Grk5, Grk6, Grm1, Grm3, Grm5, Grn, Grpel1, Grpel2, Grtp1, Gsap, Gse1, Gsk3a
